Gene set: dephosphorylation (GO:0016311)
Species: Saccharomyces cerevisiae
Database: YeastEnrichr library GO Biological Process 2018
Set type: genes annotated to a Gene Ontology biological process

Genes (48):
- CDC14 (phosphoprotein phosphatase CDC14)
- CDC55 (protein phosphatase 2A regulatory subunit CDC55)
- CET1 (polynucleotide 5'-phosphatase)
- DCR2 (phosphoprotein phosphatase)
- DET1 (acid phosphatase DET1)
- GEP4 (phosphatidylglycerophosphatase)
- GIP2 (Gip2p)
- GLC7 (type 1 serine/threonine-protein phosphatase catalytic subunit GLC7)
- HAL5 (protein kinase HAL5)
- LTP1 (tyrosine protein phosphatase LTP1)
- MSG5 (tyrosine/serine/threonine protein phosphatase MSG5)
- NEM1 (Nem1-Spo7 phosphatase catalytic subunit NEM1)
- PHO13 (4-nitrophenylphosphatase)
- PHO8 (alkaline phosphatase PHO8)
- PPG1 (putative serine/threonine-protein kinase PPG1)
- PPH21 (phosphoprotein phosphatase 2A catalytic subunit PPH21)
- PPH22 (phosphoprotein phosphatase 2A catalytic subunit PPH22)
- PPH3 (phosphoprotein phosphatase PP4 catalytic subunit PPH3)
- PPQ1 (protein-serine/threonine phosphatase)
- PPS1 (tyrosine/serine/threonine protein phosphatase PPS1)
- PPT1 (protein serine/threonine phosphatase)
- PPZ1 (salt homeostasis regulator)
- PSR1 (phosphatase)
- PSR2 (putative phosphatase)
- PSY2 (Psy2p)
- PSY4 (Psy4p)
- PTC1 (type 2C protein phosphatase PTC1)
- PTC2 (type 2C protein phosphatase PTC2)
- PTC3 (type 2C protein phosphatase PTC3)
- PTC4 (type 2C protein phosphatase PTC4)
- PTC5 (type 2C protein phosphatase PTC5)
- PTC6 (type 2C protein phosphatase PTC6)
- PTC7 (type 2C protein phosphatase PTC7)
- PTP1 (tyrosine protein phosphatase PTP1)
- REF2 (RNA-processing protein REF2)
- RTS1 (protein phosphatase 2A regulatory subunit RTS1)
- SAP190 (Sap190p)
- SAT4 (serine/threonine protein kinase SAT4)
- SIT4 (type 2A-related serine/threonine-protein phosphatase SIT4)
- SIW14 (putative tyrosine protein phosphatase SIW14)
- SPO7 (Nem1-Spo7 phosphatase regulatory subunit SPO7)
- TFC7 (transcription factor TFIIIC subunit TFC7)
- THR4 (threonine synthase THR4)
- YCH1 (phosphatase YCH1)
- YNL108C (uncharacterized protein)
- YOR283W (phosphoglycerate mutase)
- YSR3 (sphinganine kinase YSR3)
- YVH1 (tyrosine protein phosphatase YVH1)
